# dysgammaglobulinemia

Organism: Rattus norvegicus
Source: Alliance of Genome Resources disease annotations
Evidence codes: IEA electronic annotation

A selective immunoglobulin deficiency disease that is caused by a reduction in some types of gamma globulins.

Associated genes (2):
- Cd40lg (CD40 ligand): implicated via orthology, IEA based on CD40LG (Hsa)
- Ung (uracil-DNA glycosylase): implicated via orthology, IEA based on UNG (Hsa)

Further genes annotated to more specific terms (18):
RT1-B Tnfrsf13b Il6st Icos Mvk Cd40 Stat6 Dock8 Ikbkg Zfp341 Aicda Il6r Il4r Ifng Ctla4 Stat3 RT1-Bb Tyk2

Identifier: DOID:11702
Synonyms: dysgammaglobulinemias
Parent terms: is a selective immunoglobulin deficiency disease; is a blood protein disease
Child terms with annotated genes: immunoglobulin alpha deficiency (5); selective IgG deficiency disease (1); hyperimmunoglobulin syndrome (14)
